Organism: Homo sapiens
Source: Harmonizome dataset GeneRIF Biological Term Annotations
Set type: biological term
Association: gene-biological term associations from literature-supported statements describing functions of genes
Measurement: association by literature curation

Genes (51):
CD40LG CRP GDF15 APOA5 PPP1CA PNPLA2 REN IL6 GHRL GC TNFSF10 IGF1 GIP RETN TFPI CPT1A GCK PPARG IL1B PRKCZ NFKB1 IRS1 HSD11B1 INSR STAT1
PPARGC1A TNF GAL PCSK9 NPPB SHBG IGFBP7 PYY LPL LEP ABCC8 TBC1D4 TNFRSF11B UCP2 FGF21 ADIPOQ ADM PLTP INS HNF4A TNFRSF1A SGK1 LIPE MTOR AKT1
MC4R

Gene set: hyperinsulinemia
